Organism: Homo sapiens
Source: DGIdb

Targets (5):
- CHRNA1 (cholinergic receptor nicotinic alpha 1 subunit): inhibitor; ChEMBL
- CHRNB1 (cholinergic receptor nicotinic beta 1 subunit): inhibitor; ChEMBL
- CHRNE (cholinergic receptor nicotinic epsilon subunit): inhibitor; ChEMBL
- CHRNG (cholinergic receptor nicotinic gamma subunit): inhibitor; ChEMBL
- CHRND (cholinergic receptor nicotinic delta subunit): inhibitor; ChEMBL

Compound: PIPECURONIUM BROMIDE
